# actinomycin

Organism: Homo sapiens
Source: Harmonizome dataset GeneRIF Biological Term Annotations
Set type: biological term
Association: gene-biological term associations from literature-supported statements describing functions of genes
Measurement: association by literature curation

Genes (8):
AR CDKN3 HIF1A HSPB1 KCNA3 MDM2 TP53 TRAF1
